stem cell differentiation
Homo sapiens, Harmonizome dataset GO Biological Process Annotations 2023

The process in which a relatively unspecialized cell acquires specialized features of a stem cell. A stem cell is a cell that retains the ability to divide and proliferate throughout life to provide progenitor cells that can differentiate into specialized cells. (Gene Ontology, GO_0048863)

Link: http://amigo.geneontology.org/amigo/term/GO_0048863
Set type: biological process
Association: gene-biological process associations from curated gene annotations
Measurement: association by literature curation

Genes (42):
ACE, BATF, CTNNB1, DNMT3L, EEF1AKMT4-ECE2, ELL3, EPCAM, EPOP, FBXL17, FGFR2, FOXO4, GPM6A, HMGA2, HOXB4, HTR2B, JARID2, KIT, LMBR1L, LRP6, MEF2C, MEOX1, METTL5, MLLT3, MTF2, NELFB,
OTUD5, OXSR1, PAX2, PSMD11, PTPRC, PUM1, SETD2, SETD6, SFRP1, SHH, SOX21, SP7, TGFB2, TP53, UFL1, WNT7A, ZNF281
